Organism: Homo sapiens
Source: Harmonizome dataset HMDB Metabolites of Enzymes
Set type: metabolite
Association: protein-metabolite associations by manual literature curation
Measurement: association by literature curation

Genes (34):
- APOA1 (apolipoprotein A1)
- APOA4 (apolipoprotein A4)
- APOA5 (apolipoprotein A5)
- APOB (apolipoprotein B)
- APOC3 (apolipoprotein C3)
- APOE (apolipoprotein E)
- CD36 (CD36 molecule (CD36 blood group))
- CEL (carboxyl ester lipase)
- CES1 (carboxylesterase 1)
- CETP (cholesteryl ester transfer protein)
- CPT1A (carnitine palmitoyltransferase 1A)
- CPT1B (carnitine palmitoyltransferase 1B)
- CPT2 (carnitine palmitoyltransferase 2)
- DGAT1 (diacylglycerol O-acyltransferase 1)
- DGAT2 (diacylglycerol O-acyltransferase 2)
- LIPA (lipase A, lysosomal acid type)
- LIPC (lipase C, hepatic type)
- LIPE (lipase E, hormone sensitive type)
- LIPF (lipase F, gastric type)
- LIPG (lipase G, endothelial type)
- LPL (lipoprotein lipase)
- MGLL (monoglyceride lipase)
- MOGAT1 (monoacylglycerol O-acyltransferase 1)
- MOGAT2 (monoacylglycerol O-acyltransferase 2)
- MOGAT3 (monoacylglycerol O-acyltransferase 3)
- MTTP (microsomal triglyceride transfer protein)
- P4HB (prolyl 4-hydroxylase subunit beta)
- PLB1 (phospholipase B1)
- PNLIP (pancreatic lipase)
- PNLIPRP1 (pancreatic lipase related protein 1)
- PNLIPRP2 (pancreatic lipase related protein 2 (gene/pseudogene))
- PNPLA3 (patatin like domain 3, 1-acylglycerol-3-phosphate O-acyltransferase)
- PNPLA4 (patatin like domain 4, phospholipase and triacylglycerol lipase)
- SLC27A1 (solute carrier family 27 member 1)

Gene list: TG(20:2n6/18:2(9Z,12Z)/18:4(6Z,9Z,12Z,15Z))
Link: http://www.hmdb.ca/metabolites/HMDB53466
